abnormal cerebellum development
Mus musculus, Mouse Genome Informatics, Mammalian Phenotype annotations of single-gene genotypes

aberrant or incomplete differentiation of the part of the metencephalon that lies dorsal to the pons and medulla behind the brain stem and controls balance for walking and standing, modulates the force and range of movement and is involved in the learning of motor skills

Identifier: MP:0000854
Synonyms: abnormal cerebellar development
Parent terms: is a abnormal cerebellum morphology; is a abnormal hindbrain development
Child terms with annotated genes: abnormal cerebellar plate morphology (3); abnormal cerebellar foliation (61); abnormal cerebellum external granule cell layer morphology (57)

Genes whose perturbation gives this phenotype (31):
- Casp3 (caspase 3): Casp3<tm1Flv>/Casp3<tm1Flv> PMID:8934524
- Dner (delta/notch-like EGF repeat containing): Dner<tm1Hta>/Dner<tm1Hta> PMID:16298139
- Kcnj6 (potassium inwardly-rectifying channel, subfamily J, member 6): Kcnj6<wv>/Kcnj6<wv>
- Foxc1 (forkhead box C1): Foxc1<ch>/Foxc1<ch> PMID:5500588
- Reln (reelin): Reln<rl-6J>/Reln<rl-6J>
- Gbx2 (gastrulation brain homeobox 2): Gbx2<tm1.1Mrt>/Gbx2<tm1.1Mrt> PMID:9247335
- Tmem176b (transmembrane protein 176B): Tmem176b<tm1Tto>/Tmem176b<tm1Tto> PMID:16814752
- Pou1f1 (POU domain, class 1, transcription factor 1): Pou1f1<dw-J>/Pou1f1<dw-J> PMID:9779941
- Gas1 (growth arrest specific 1): Gas1<tm1Fan>/Gas1<tm1Fan> PMID:11456442
- pr (porcine tail): pr/pr
- Msx2 (msh homeobox 2): Msx2<tm1Rilm>/Msx2<tm1Rilm> PMID:10742104; Msx2<tm1.1Yvla>/Msx2<tm1.1Yvla> PMID:18442049
- Micu1 (mitochondrial calcium uptake 1): Micu1<em#Fink>/Micu1<em#Fink> PMID:27477272
- Zic1 (zinc finger protein of the cerebellum 1): Zic1<tm1Jaru>/Zic1<tm1Jaru> PMID:9412507
- Lmx1a (LIM homeobox transcription factor 1 alpha): Lmx1a<dr-J>/Lmx1a<dr-J> PMID:1638738; Lmx1a<dr-sst>/Lmx1a<dr-sst>; Lmx1a<dr-J>/Lmx1a<dr-J> PMID:19741143
- Sun1 (Sad1 and UNC84 domain containing 1): Sun1<tm1.1Ktj>/Sun1<tm1.1Ktj> PMID:26035387
- Abl1 (Abl proto-oncogene 1, non-receptor tyrosine kinase): Abl1<tm2.2Goff>/Abl1<tm2.2Goff> PMID:20980600
- Unc5c (unc-5 netrin receptor C): Unc5c<rcm>/Unc5c<rcm> PMID:9126743; Unc5c<rcmTg(Ucp)1.23Kz>/Unc5c<rcmTg(Ucp)1.23Kz> PMID:9126743; Unc5c<rcmTg(Tert)5Hwl>/Unc5c<rcmTg(Tert)5Hwl> PMID:14562603
- Ptf1a (pancreas specific transcription factor, 1a): Ptf1a<tm1Pkwe>/Ptf1a<tm1Pkwe> PMID:15543146
- Zfp423 (zinc finger protein 423): Zfp423<tm1Reed>/Zfp423<tm1Reed> PMID:17524391
- st (shaker-short): st/st
- Ntrk2 (neurotrophic tyrosine kinase, receptor, type 2): Ntrk2<tm1Bbd>/Ntrk2<tm1Bbd> PMID:9728915
- Frs2 (fibroblast growth factor receptor substrate 2): Frs2<tm1Schl>/Frs2<tm1Schl> PMID:16239343
- Skor2 (SKI family transcriptional corepressor 2): Skor2<Tn(sb-Tyr)1799B.CA7BOve>/Skor2<Tn(sb-Tyr)1799B.CA7BOve>; Skor2<Tn(sb-Tyr)1799B.CA7Ove>/Skor2<Tn(sb-Tyr)1799B.CA7Ove> PMID:21937600
- Pura (purine rich element binding protein A): Pura<tm1Kkh>/Pura<tm1Kkh> PMID:12972605
- En2 (engrailed 2): En2<tm1Alj>/En2<tm1Alj> PMID:1672471; En2<tm2Alj>/En2<tm2Alj> PMID:7909289; En2<tm1Alj>/En2<tm1Alj> PMID:7909289
- En1 (engrailed 1): En1<tm4(en)Alj>/En1<tm4(en)Alj> PMID:9778510; En1<tm1(PDGFB)Nist>/En1<+> PMID:15207855
- Wnt1 (WNT family member 1): Wnt1<sw>/Wnt1<sw>
- Nr1d1 (nuclear receptor subfamily 1, group D, member 1): Nr1d1<tm1Ven>/Nr1d1<tm1Ven> PMID:10704394
- Grid2 (glutamate receptor, ionotropic, delta 2): Grid2<Lc>/Grid2<ho-Nancy> PMID:12628171; Grid2<Lc>/Grid2<Lc> PMID:9065501
- Htt (huntingtin): Htt<tm1Mem>/Htt<tm7Mem> PMID:9398841
- mea (meander tail): mea/mea PMID:8292822

Further genes annotated to more specific terms (73):
- Acp2 (acid phosphatase 2, lysosomal)
- Ahi1 (Abelson helper integration site 1)
- Ass1 (argininosuccinate synthetase 1)
- Astn1 (astrotactin 1)
- Atoh1 (atonal bHLH transcription factor 1)
- B4galt2 (UDP-Gal:betaGlcNAc beta 1,4- galactosyltransferase, polypeptide 2)
- Bdnf (brain derived neurotrophic factor)
- Cacna1a (calcium channel, voltage-dependent, P/Q type, alpha 1A subunit)
- Cadps2 (Ca2+-dependent activator protein for secretion 2)
- Cbll
- Ccnd2 (cyclin D2)
- Cdk5 (cyclin dependent kinase 5)
- Cend1 (cell cycle exit and neuronal differentiation 1)
- Cep290 (centrosomal protein 290)
- Cers1 (ceramide synthase 1)
- Chd7 (chromodomain helicase DNA binding protein 7)
- Chmp1a (charged multivesicular body protein 1A)
- Ctnna2 (catenin alpha 2)
- Cxcl12 (C-X-C motif chemokine ligand 12)
- Cxcr4 (C-X-C motif chemokine receptor 4)
- Dab1 (disabled 1)
- Dscam (DS cell adhesion molecule)
- Egfr (epidermal growth factor receptor)
- Erbb3 (erb-b2 receptor tyrosine kinase 3)
- Fbxo41 (F-box protein 41)
- Fign (fidgetin)
- Fkrp (fukutin related protein)
- Foxp2 (forkhead box P2)
- Galt (galactose-1-phosphate uridyl transferase)
- Gli2 (GLI-Kruppel family member GLI2)
- Gli3 (GLI-Kruppel family member GLI3)
- Gnpat (glyceronephosphate O-acyltransferase)
- Gpr37l1 (G protein-coupled receptor 37-like 1)
- Inpp4a (inositol polyphosphate-4-phosphatase, type I)
- Khdrbs1 (KH domain containing, RNA binding, signal transduction associated 1)
- Lgi1 (leucine-rich repeat LGI family, member 1)
- Lmnb2 (lamin B2)
- Lrp8 (low density lipoprotein receptor-related protein 8, apolipoprotein e receptor)
- Map1b (microtubule-associated protein 1B)
- Marveld1 (MARVEL (membrane-associating) domain containing 1)
- Met (met proto-oncogene, receptor tyrosine kinase)
- Mid1 (midline 1)
- Myh10 (myosin, heavy polypeptide 10, non-muscle)
- Neurod4 (neurogenic differentiation 4)
- Neurog2 (neurogenin 2)
- Nfia (nuclear factor I/A)
- Nfib (nuclear factor I/B)
- Npas3 (neuronal PAS domain protein 3)
- Otx1 (orthodenticle homeobox 1)
- Pax5 (paired box 5)
- Pax6 (paired box 6)
- Pex2 (peroxisomal biogenesis factor 2)
- Plcb4 (phospholipase C, beta 4)
- Plxnb2 (plexin B2)
- Pole4 (polymerase (DNA-directed), epsilon 4 (p12 subunit))
- Pomgnt1 (protein O-linked mannose beta 1,2-N-acetylglucosaminyltransferase)
- Pomk (protein-O-mannose kinase)
- Rogdi (rogdi homolog)
- Rora (RAR-related orphan receptor alpha)
- Rpl27a (ribosomal protein L27A)
- Scn8a (sodium channel, voltage-gated, type VIII, alpha)
- Serpine2 (serine (or cysteine) peptidase inhibitor, clade E, member 2)
- Shh (sonic hedgehog signaling molecule)
- Srrm3 (serine/arginine repetitive matrix 3)
- stu (stumbler)
- Tbata (thymus, brain and testes associated)
- Thra (thyroid hormone receptor alpha)
- tmgc32
- Trp53 (transformation related protein 53)
- Ugt1a2 (UDP glucuronosyltransferase 1 family, polypeptide A2)
- Vldlr (very low density lipoprotein receptor)
- Zbtb18 (zinc finger and BTB domain containing 18)
- Zic4 (zinc finger protein of the cerebellum 4)
